Organism: Xenopus laevis
Source: Gene Ontology annotations
Aspect: molecular function
Evidence codes: IEA electronic annotation

Genes annotated directly: enables, IEA (4):
dld.L, dld.S, gsr.L, txnrd3.L

Further genes annotated to more specific terms (6):
selenot.L txndc17.S nxnl2.L selenot.S nxn.S nxn.L

GO term: oxidoreductase activity, acting on a sulfur group of donors, NAD(P) as acceptor
Catalysis of an oxidation-reduction (redox) reaction in which a sulfur-containing group acts as a hydrogen or electron donor and reduces NAD or NADP.
Identifier: GO:0016668
Synonyms: oxidoreductase activity, acting on NADH or NADPH, disulfide as acceptor; oxidoreductase activity, acting on NADH or NADPH, disulphide as acceptor; oxidoreductase activity, acting on sulphur group of donors, NAD or NADP as acceptor
Parent terms: is a oxidoreductase activity, acting on a sulfur group of donors
Child terms with annotated genes: dihydrolipoyl dehydrogenase (NADH) activity (2); glutathione-disulfide reductase (NADPH) activity (1); protein-disulfide reductase [NAD(P)H] activity (7)
